# MAPK4

Organism: Homo sapiens
Source: Harmonizome dataset KEA Substrates of Kinases
Set type: kinase
Association: substrate-kinase associations from low-throughput or high-throughput phosphoproteomics data
Measurement: association by data aggregation

mitogen-activated protein kinase 4. Mitogen-activated protein kinase 4 is a member of the mitogen-activated protein kinase family. Tyrosine kinase growth factor receptors activate mitogen-activated protein kinases which then translocate into the nucleus and phosphorylate nuclear targets. Alternative splicing results in multiple transcript variants. [provided by RefSeq, May 2014] (NCBI Entrez Gene Database, 5596)

Genes (1):
MAPK4

Link: http://www.ncbi.nlm.nih.gov/gene/5596
